Organism: Gallus gallus
Source: Gene Ontology annotations
Aspect: molecular function
Evidence codes: IBA biological aspect of ancestor

Genes annotated directly (1):
- NAT10 (N-acetyltransferase 10): enables, IBA

GO term: tRNA cytidine N4-acetyltransferase activity
Catalysis of the reaction: a cytidine in tRNA + acetyl-CoA + ATP + H2O = ADP + an N4-acetylcytidine in tRNA + CoA + H+ + phosphate.
Identifier: GO:0051392
Synonyms: tRNA N4-acetyltransferase activity
Parent terms: is a N-acetyltransferase activity; is a catalytic activity, acting on a tRNA
